Organism: Saccharomyces cerevisiae S288C
Source: Saccharomyces Genome Database phenotype annotations

Genes whose perturbation gives this phenotype (3):
- CDC53 (cullin CDC53): conditional, classical genetics, elevated temperature (37°C) PMID:19858292
- SKP1 (SCF ubiquitin ligase subunit SKP1): conditional, classical genetics, elevated temperature (37°C) PMID:19858292
- UBR2 (putative ubiquitin-protein ligase UBR2): null, classical genetics, accelerated degradation and decreased steady state levels after a protein synthesis block PMID:21931558

Phenotype: protein/peptide accumulation: decreased (cycloheximide)
Parent terms: is a protein/peptide accumulation: decreased
